# Neuroendocrine cells, Gut

Organism: Homo sapiens
Source: singleCellBase
Tissue: Gut

Markers, PMID 32060101 (3):
- SST (somatostatin)
- CHGA (chromogranin A)
- GAST (gastrin)

Subtypes: Gastric neuroendocrine cells
Papers: Single-Cell Genomic Characterization Reveals the Cellular Reprogramming of the Gastric Tumor Microenvironment
